Bilateral single transverse palmar creases
Homo sapiens, Enrichr library DisGeNET

Set type: genes associated with a disease
Resource: https://www.disgenet.org

Genes (45):
PEX2 PEX19 TPM2 TNNT3 RAD21 FGFR3 NECTIN1 TNNI2 PEX10 PEPD CHST3 UBA1 PEX26 MYH3 CKAP2L PEX5 PEX3 SLC16A2 CCBE1 RNU4ATAC PEX16 KMT2A GDF5 SMC3 KAT6B
PEX12 PEX6 TWIST1 FGF9 HDAC8 NIPBL PEX13 SIN3A SMOC1 PEX14 CD96 PEX11B FGFR2 SETD5 NALCN NOG PEX1 BMPR1B SMC1A HDAC4
